# linear skin defects with multiple congenital anomalies 1

Organism: Xenopus tropicalis
Source: Alliance of Genome Resources disease annotations
Evidence codes: IEA electronic annotation

A syndromic microphthalmia characterized by unilateral or bilateral microphthalmia and linear skin defects on the face and neck in females and in utero lethality in males that has material basis in heterozygous or hemizygous mutation in the HCCS gene on chromosome Xp22.2.

Associated genes (1):
- hccs (holocytochrome c synthase): implicated via orthology, IEA based on HCCS (Hsa)

Identifier: DOID:0111808
Synonyms: LSDMCA1; MCOPS7; microphthalmia, dermal aplasia, and sclerocornea; microphthalmia-dermal aplasia-sclerocornea syndrome; microphthalmia with linear skin defect syndrome; microphthalmia with linear skin lesions syndrome
Parent terms: is a X-linked dominant disease; is a syndromic microphthalmia; is a MLS syndrome
